# phve

Organism: Homo sapiens
Source: Harmonizome dataset GeneRIF Biological Term Annotations
Set type: biological term
Association: gene-biological term associations from literature-supported statements describing functions of genes
Measurement: association by literature curation

Genes (9):
- CISH (cytokine inducible SH2 containing protein)
- MIR124-1 (microRNA 124-1)
- MIR203A (microRNA 203a)
- MIR34A (microRNA 34a)
- MIR34B (microRNA 34b)
- MIR34C (microRNA 34c)
- SOCS1 (suppressor of cytokine signaling 1)
- SOCS2 (suppressor of cytokine signaling 2)
- SOCS3 (suppressor of cytokine signaling 3)
